GO term: negative regulation of proteolysis
Species: Xenopus tropicalis
Database: Gene Ontology annotations
Description: Any process that stops, prevents, or reduces the frequency, rate or extent of the hydrolysis of a peptide bond or bonds within a protein.
Identifier: GO:0045861
Synonyms: down regulation of proteolysis; down-regulation of proteolysis; downregulation of proteolysis; negative regulation of peptidolysis
Parent terms: is a regulation of proteolysis; is a negative regulation of protein metabolic process
Regulates: negatively regulates proteolysis
Child terms with annotated genes: negative regulation of protein processing (2); negative regulation of membrane protein ectodomain proteolysis (4)
Aspect: biological process
Evidence codes: IBA biological aspect of ancestor; IEA electronic annotation; ISS sequence or structural similarity

Genes annotated directly (3):
- xiap (X-linked inhibitor of apoptosis): acts upstream of or within, ISS
- LOC100494615 (ovomucoid): involved in, IBA
- serpine2 (serpin peptidase inhibitor, clade E (nexin, plasminogen activator inhibitor type 1), member 2): acts upstream of or within, IEA

Further genes annotated to more specific terms (5):
serpine1, timp1, timp2, timp3, timp4
